Organism: Homo sapiens
Source: Enrichr library lncHUB lncRNA Co-Expression
Set type: genes whose expression correlates most with the named gene across public RNA-seq samples
Resource: https://amp.pharm.mssm.edu/lnchub/

Genes (100):
- ADCY2 (adenylate cyclase 2)
- ADGRB3 (adhesion G protein-coupled receptor B3)
- AKAP6 (A-kinase anchoring protein 6)
- AMER2 (APC membrane recruitment protein 2)
- APC2 (APC regulator of Wnt signaling pathway 2)
- ARHGEF26 (Rho guanine nucleotide exchange factor 26)
- ARNT2 (aryl hydrocarbon receptor nuclear translocator 2)
- ATP6V0E2 (ATPase H+ transporting V0 subunit e2)
- BAALC (BAALC binder of MAP3K1 and KLF4)
- BBS2 (Bardet-Biedl syndrome 2)
- BBS4 (Bardet-Biedl syndrome 4)
- C1QTNF9B (C1q and TNF related 9B)
- CAB39L (calcium binding protein 39 like)
- CASTOR3P (CASTOR family member 3, pseudogene)
- CCDC83 (coiled-coil domain containing 83)
- CDH10 (cadherin 10)
- CHRM1 (cholinergic receptor muscarinic 1)
- CLASP2 (cytoplasmic linker associated protein 2)
- CLCN3 (Cl-/H+ antiporter 3)
- CLCN6 (Cl-/H+ antiporter 6)
- CPE (carboxypeptidase E)
- CTNND2 (catenin delta 2)
- DAAM2 (dishevelled associated activator of morphogenesis 2)
- DACH2 (dachshund family transcription factor 2)
- DCLK2 (doublecortin like kinase 2)
- DNAJC18 (DnaJ heat shock protein family (Hsp40) member C18)
- DPY19L2 (dpy-19 like 2)
- ECT2L (epithelial cell transforming 2 like)
- EDNRB (endothelin receptor type B)
- FMN2 (formin 2)
- FRMPD3 (FERM and PDZ domain containing 3)
- FYRD1 (FYRN and FYRC domains INO80 complex interactor 1)
- GABARAPL2 (GABA type A receptor associated protein like 2)
- GATA2 (GATA binding protein 2)
- GPM6B (glycoprotein M6B)
- IGSF11 (immunoglobulin superfamily member 11)
- KAT2B (lysine acetyltransferase 2B)
- KCNJ10 (potassium inwardly rectifying channel subfamily J member 10)
- KLK4 (kallikrein related peptidase 4)
- LSAMP (limbic system associated membrane protein)
- LUZP2 (leucine zipper protein 2)
- MIPEP (mitochondrial intermediate peptidase)
- NLGN3 (neuroligin 3)
- OPHN1 (oligophrenin 1)
- OR2T29 (olfactory receptor family 2 subfamily T member 29)
- OR2T5 (olfactory receptor family 2 subfamily T member 5)
- PCDHGA1 (protocadherin gamma subfamily A, 1)
- PCDHGA10 (protocadherin gamma subfamily A, 10)
- PCDHGA11 (protocadherin gamma subfamily A, 11)
- PCDHGA12 (protocadherin gamma subfamily A, 12)
- PCDHGA2 (protocadherin gamma subfamily A, 2)
- PCDHGA3 (protocadherin gamma subfamily A, 3)
- PCDHGA4 (protocadherin gamma subfamily A, 4)
- PCDHGA5 (protocadherin gamma subfamily A, 5)
- PCDHGA6 (protocadherin gamma subfamily A, 6)
- PCDHGA7 (protocadherin gamma subfamily A, 7)
- PCDHGA8 (protocadherin gamma subfamily A, 8)
- PCDHGA9 (protocadherin gamma subfamily A, 9)
- PCDHGB1 (protocadherin gamma subfamily B, 1)
- PCDHGB2 (protocadherin gamma subfamily B, 2)
- PCDHGB3 (protocadherin gamma subfamily B, 3)
- PCDHGB4 (protocadherin gamma subfamily B, 4)
- PCDHGB5 (protocadherin gamma subfamily B, 5)
- PCDHGB6 (protocadherin gamma subfamily B, 6)
- PCDHGB7 (protocadherin gamma subfamily B, 7)
- PCDHGC3 (protocadherin gamma subfamily C, 3)
- PCDHGC4 (protocadherin gamma subfamily C, 4)
- PCDHGC5 (protocadherin gamma subfamily C, 5)
- PHLPP1 (PH domain and leucine rich repeat protein phosphatase 1)
- PHYHIPL (phytanoyl-CoA 2-hydroxylase interacting protein like)
- PLA2G4D (phospholipase A2 group IVD)
- PLEKHB1 (pleckstrin homology domain containing B1)
- POU6F1 (POU class 6 homeobox 1)
- QKI (QKI, KH domain containing RNA binding)
- RAB39B (RAB39B, member RAS oncogene family)
- RAB41 (RAB41, member RAS oncogene family)
- RFTN2 (raftlin family member 2)
- RIC8B (RIC8 guanine nucleotide exchange factor B)
- RNF157 (ring finger protein 157)
- RPS6KC1 (ribosomal protein S6 kinase C1)
- SCD5 (stearoyl-CoA desaturase 5)
- SEC22C (SEC22 homolog C, vesicle trafficking protein)
- SHLD3 (shieldin complex subunit 3)
- SLAIN1 (SLAIN family member 1)
- SLC25A27 (solute carrier family 25 member 27)
- SLC4A4 (solute carrier family 4 member 4)
- SLITRK2 (SLIT and NTRK like family member 2)
- SYT11 (synaptotagmin 11)
- TGM4 (transglutaminase 4)
- TLCD5 (TLC domain containing 5)
- TMOD2 (tropomodulin 2)
- TRIM23 (tripartite motif containing 23)
- TRPM8 (transient receptor potential cation channel subfamily M member 8)
- TRPV6 (transient receptor potential cation channel subfamily V member 6)
- TSC22D4 (TSC22 domain family member 4)
- VPS26B (VPS26 retromer complex component B)
- VXN (vexin)
- WASF3 (WASP family member 3)
- ZNF827 (zinc finger protein 827)
- ZNF862 (zinc finger protein 862)

Gene set: EDNRB-AS1
